# GTEx SalivaryGland 20-29 vs 30-39

Organism: Homo sapiens
Source: Harmonizome dataset GTEx Tissue-Specific Aging Signatures
Set type: tissue sample
Association: gene-tissue sample associations by differential expression of gene across tissue samples
Measurement: gene expression by RNA-seq

aging signature described by "GTEx [Tissue] [Background Age] vs [Sample Age]" (Genotype Tissue Expression)

Increased expression (250):
CTH, SLC26A2, SLC46A1, UXT-AS1, LINC00921, PLIN5, GCDH, PPARGC1A, SCGB3A1, HOMER2, CD164, GFRA1, SMARCD2, TPD52, SCCPDH, SLC5A1, ZBTB4, CCDC15, MLLT3, AZI2, SLC22A17, DNAJC4, PIGR, PIGH, LYRM1,
B4GALT1-AS1, GGCX, KNDC1, CCDC110, SDHAF1, AZGP1, PPP1R1B, LFNG, SLCO4C1, SLC25A20, RPL23A, ATF7, RPL30, TPRG1-AS1, ZNF610, TMEM219, TMEM216, PIGP, RPS6KA1, DTNB, TMEM63A, ARSA, ARSJ, ZBTB48, DUSP19,
KRCC1, LINC00115, GJB1, LMO3, SLC16A9, RPL13A, TOB1, WNK2, LDLRAP1, SLC23A3, VAMP2, GNPTG, SLPI, MIR200CHG, PIP5K1B, TPT1, SEC62, MGAT4A, DUSP1, SCAND2P, DPP7, SLC1A2, SLC1A5, SLC25A6, PROZ,
TMEM47, DANCR, GNRHR2, PIM3, YIPF3, MALINC1, KRT10-AS1, DIPK1C, PTGR3, CFAP300, POLR1HASP, MIGA1, MTARC2, LARGE2, GGTA1, MISP3, YIPF4, YIPF2, LIFR, ZNF442, VPS54, PRKAG2-AS1, PRR4, LINC01023, LZTS3,
PLCB1, PIK3AP1, RPL10, RPL15, CYB561, DEPTOR, ING5, POLR2L, PTCHD1, PPM1L, PPM1K, CYP39A1, SDHAP1, MAGIX, LAMA3, GATA3, TOR1AIP1, PTK2B, SMC6, TOX3, SLC35A3, PRKRIP1, MGLL, DNAL4, POLR2F,
PITPNA-AS1, ZNF252P, PKDREJ, CHID1, BCL2L2, CBX7, KRTCAP3, MIEN1, AUP1, LINC01088, HSCB, GFER, RNF128, SLC31A2, LHFPL1, DNAJC19, LINC00216, MSL2, BDH1, MANSC1, TOB2, DNAJB12, PMS2P4, SMAD9, PHLDA1,
AZGP1P1, PLA2R1, PIH1D1, MPV17L, PXMP2, PTH2R, LRP5, TPD52L1, POC1B, ZNF652, RTN1, WIF1, MPC2, SLC35F5, DAGLA, PLA2G2A, ATE1OSP, GCNT3, PTPN18, PTCH1, LDLRAD1, DCXR, LSM6, MKNK2, MAOA,
GLRB, PIP, PPID, HNMT, CYP4X1, DLX6, LYZ, GNE, CTSF, BCL2L14, GNMT, PRKAR2B, SLC40A1, LONRF2, CHTF8, TOB1-AS1, SLIT1, ASMTL, CTDSPL, LPO, SLC35E1, GNB3, DNAH7, LINC-PINT, RPL35A,
HOMEZ, TOMM7, SMCO4, PRSS21, ZNF563, SLC44A4, SLC44A3, SLC43A1, GNAS, PRKAA2, SLC37A2, MPO, ATP1A1, PRR27, SLC2A10, UMAD1, MAFTRR, TOMM20, DLG4, LINC00330, SLITRK6, ZNF702P, ZXDB, PRR15L, SLC27A6,
TMEM59, HDLBP, LMF2, FCN2, B4GALT3, MST1P2, SMYD4, KRT17, SLITRK5, SMG9, ARMCX2, CCDC160, DNAJB2, PLEKHH1, DCAKD, BCAS1, ASAH2, CHAD, SMIM1, ZNF737, UBB, PURA, CHRM3, DNAJC27-AS1, MKLN1-AS

Decreased expression (250):
DNAJC8, DCBLD1, FILIP1L, PPFIA2, PDLIM7, PNMA1, DDN, VPS18, PPP1R18, NF2, PKMYT1, DUSP10, ATG10, PSMC2, SUV39H1, EHD4, PPP1R9B, MLH1, TIMM17A, PSMA6, MYBL2, PSMB8-AS1, EIF2B1, PLEKHG2, PARP2,
FMNL3, NUAK1, EXO5, DGKZP1, BLOC1S4, OSBPL3, TTL, B3GALT6, TGFBRAP1, EIF4G3, FSCN1, TPM3, TPM4, NPPA-AS1, TTLL4, EFTUD2, PLK2, TFR2, TFRC, URB2, NKG7, EPS8, UBE2T, NINJ2, MEF2A,
MEF2C, NT5DC3, GCSH, TUBB6, MED14, TIMELESS, MFAP2, GIMAP6, VAMP3, SUSD2, PSMC1P1, GNG11, DOT1L, PRECSIT, MYH6, MYH1, BZW2, BNC2, MIR503HG, APOBEC3C, ANO8, DECR1, VASP, EIF4A1P10, ANXA2P2,
MRC2, GPSM1, PIP5K1A, FKBP3, BEND6, FAM86C1P, PALM2AKAP2, ATOSB, NALF1, PRXL2B, VPS35L, PIMREG, NBDY, NRDC, BTBD1, GBP5, PPIAP29, AVPR1A, POP1, FOXK1, PI4K2A, FTH1P7, FAM78A, NXPE3, DDX19B,
GNAI2, FEZ2, TRIO, TM6SF2, E2F8, E2F3, PITPNM2, PCOLCE, FTH1P11, UIMC1, DUS2, THSD7A, ARHGAP15, OPN4, ARPC2, PPP1R16B, PPM1F, NLN, PIPSL, ORC6, NYNRIN, PRR7, GNPDA1, MYOF, FRMD6,
PDCL3, DNAJC13, ENOX2, FEN1, DNMT1, GART, DOCK10, NREP, UBE2G2, TBXA2R, BUB1, PRIM1, VDAC1P8, PPP1R14B, NRM, TPGS2, TPGS1, BDH2, DYNC1LI1, ANKLE2, ASAP1, NUP93, PLAU, NLRC5, ATIC,
PSMD1, PLXNC1, GLRX3, UHRF1, MEN1, TIPE1, PSMG1, PSMD11, PSMD14, ANKDD1A, GPC2, NPLOC4, GLDN, NOTCH3, FECH, PPP1R21, ANKFY1, MTCH2, TAP2, TMEM160, PSMD13, EXOSC10, MND1, TEAD1, MKNK1,
C1QBP, USP35, MXRA8, NT5DC2, DOCK8, MIR22HG, USP14, FRYL, ALDH1B1, FSD1L, NFYA, PSMB2, TMCC1, DDX28, EPHB2, GPR153, EZH2, ANKH, PSRC1, PPP4R1, NCS1, WASHC2FP, PRG2, TCF3, EPSTI1,
NRGN, DIRC3, TP53INP2, DCLRE1B, DCHS1, DDX20, TBC1D5, FN1, PRDM10, TTC8, BMP1, DNAJA2, VCL, TMC7, TP53TG1, MTCL1, MYL2, TNFSF9, GLE1, POPDC3, PCYT1A, SUN1, EXOSC9, EXOSC8, TBCC,
DYNC1I2P1, MYL12A, PDCD11, PSMA3, TSPAN18, MRPS28, MRPL47, APOE, PRRX2, BMP2K, MYBPH, POLB, PAIP1, UCHL1, DUTP6, MSANTD3, PSMA4, PSMA1, MSL3, NAT14, VAC14, FGF18, PLXND1, DDX39A, NCAPG2
